# KIT (KIT proto-oncogene, receptor tyrosine kinase)

Organism: Homo sapiens
Source: KEA3, HIPPIE library
Content: binding partners from HIPPIE

Interacting proteins (127):
ABL1 ABL2 BCAR3 BCR BLK BLNK BMP4 BTK CBL CBLB CBLC CD63 CD81 CD9 CISH CLTC CREBBP CRK CRKL CSF1R CSF2RA CSF2RB DOK1 EPN1 EPN2
EPOR ETS2 FER FES FGR FYN GRAP GRAP2 GRB10 GRB2 GRB7 HCK HSH2D HSP90B1 IL7R ILKAP INPP5D IRF3 ITCH JAK2 JAK3 KIT KITLG LCK LYN
MATK MDM2 MPDZ NCK1 NCK2 NEDD4 NEDD4L NF1 PDGFRA PIK3CA PIK3CG PIK3R1 PIK3R2 PIK3R3 PKM PLCE1 PLCG1 PLCG2 PRKCA PRKCB PTK6 PTPN11 PTPN12 PTPN20 PTPN6
PTPRJ PTPRO PTPRU RASA1 RFC1 RNF41 SH2B2 SH2B3 SH2D1A SH2D1B SH2D2A SH2D3C SH3BP2 SH3GL1 SH3GL3 SH3GLB1 SH3GLB2 SH3KBP1 SHB SHC1 SHC2 SHC3 SHC4 SLA2 SMURF2
SOCS1 SOCS2 SOCS3 SOCS5 SOCS6 SOS1 SPRED1 SPRED2 SRC STAP1 STAT1 STAT5A STAT5B STYX SYK TEC TNS1 TNS2 TNS3 TRAF6 TXK VAV1 VAV3 VEGFA WWP1
YES1 ZAP70
